Disease: Spitzoid melanoma
Species: Homo sapiens
Database: DisGeNET, all sources
UMLS: C3495721
Class: Neoplastic Process

Score below 0.1, mostly text-mined (14):
- NRAS (NRAS proto-oncogene, GTPase)
- BRAF (B-Raf proto-oncogene, serine/threonine kinase)
- CDKN2A (cyclin dependent kinase inhibitor 2A)
- HRAS (HRas proto-oncogene, GTPase)
- CCND1 (cyclin D1)
- MAP3K8 (mitogen-activated protein kinase kinase kinase 8)
- GNA12 (G protein subunit alpha 12)
- GRN (granulin precursor)
- MYB (MYB proto-oncogene, transcription factor)
- NTRK1 (neurotrophic receptor tyrosine kinase 1)
- MAP2K7 (mitogen-activated protein kinase kinase 7)
- RREB1 (ras responsive element binding protein 1)
- TPM3 (tropomyosin 3)
- NES (nestin)
